Organism: Homo sapiens
Source: miEAA, miRPathDB Reactome mature

microRNAs (101):
- hsa-miR-200b-3p
- hsa-miR-5089-3p
- hsa-miR-450a-2-3p
- hsa-miR-4260
- hsa-miR-518b
- hsa-miR-133a-5p
- hsa-miR-6756-5p
- hsa-miR-425-3p
- hsa-miR-27b-3p
- hsa-miR-6778-5p
- hsa-miR-8057
- hsa-miR-429
- hsa-miR-1268a
- hsa-miR-4507
- hsa-miR-615-3p
- hsa-miR-652-3p
- hsa-miR-331-3p
- hsa-miR-203a-3p
- hsa-miR-27a-3p
- hsa-miR-451a
- hsa-miR-1181
- hsa-miR-16-5p
- hsa-miR-196b-5p
- hsa-miR-760
- hsa-miR-30c-5p
- hsa-miR-4766-5p
- hsa-miR-9-3p
- hsa-miR-152-3p
- hsa-miR-629-5p
- hsa-miR-452-5p
- hsa-miR-892b
- hsa-miR-34a-5p
- hsa-miR-6846-3p
- hsa-miR-125b-5p
- hsa-miR-193b-3p
- hsa-miR-99a-5p
- hsa-miR-218-5p
- hsa-miR-6839-3p
- hsa-miR-126-3p
- hsa-miR-224-5p
- hsa-miR-6766-5p
- hsa-miR-33a-5p
- hsa-miR-494-5p
- hsa-miR-1233-5p
- hsa-miR-378a-3p
- hsa-miR-133b
- hsa-miR-34c-5p
- hsa-miR-218-1-3p
- hsa-miR-6072
- hsa-miR-193a-5p
- hsa-miR-199a-5p
- hsa-miR-135a-5p
- hsa-miR-6759-5p
- hsa-miR-221-3p
- hsa-miR-323b-5p
- hsa-miR-5003-5p
- hsa-miR-214-3p
- hsa-miR-29a-3p
- hsa-miR-186-5p
- hsa-miR-877-5p
- hsa-miR-1276
- hsa-miR-125a-5p
- hsa-miR-4263
- hsa-miR-448
- hsa-miR-223-3p
- hsa-miR-576-5p
- hsa-miR-1180-3p
- hsa-miR-31-5p
- hsa-miR-208a-3p
- hsa-miR-145-5p
- hsa-miR-130a-3p
- hsa-let-7c-5p
- hsa-miR-148a-3p
- hsa-miR-146a-3p
- hsa-miR-744-5p
- hsa-miR-10b-5p
- hsa-miR-585-3p
- hsa-miR-200a-3p
- hsa-miR-205-5p
- hsa-miR-6822-3p
- hsa-miR-92a-3p
- hsa-miR-22-3p
- hsa-miR-410-5p
- hsa-miR-6891-3p
- hsa-miR-5572
- hsa-miR-6802-5p
- hsa-miR-1296-5p
- hsa-miR-324-3p
- hsa-miR-155-5p
- hsa-miR-423-3p
- hsa-miR-200c-3p
- hsa-miR-17-3p
- hsa-miR-138-5p
- hsa-miR-208b-3p
- hsa-miR-100-5p
- hsa-let-7a-5p
- hsa-miR-15b-5p
- hsa-miR-574-3p
- hsa-miR-9-5p
- hsa-miR-625-3p
- hsa-miR-139-5p

microRNA set: Developmental Biology
